Organism: Homo sapiens
Source: Harmonizome dataset Rummagene Transcription Factor Associations 2026
Set type: transcription factor
Association: gene-transcription factor associations from automated text-mining of biomedical literature
Measurement: association by text-mining

Genes (33):
- AFF1 (ALF transcription elongation factor 1)
- APPL1 (adaptor protein, phosphotyrosine interacting with PH domain and leucine zipper 1)
- ARFGEF3 (ARFGEF family member 3)
- BSDC1 (BSD domain containing 1)
- CNOT1 (CCR4-NOT transcription complex subunit 1)
- CREB3L1 (cAMP responsive element binding protein 3 like 1)
- CTDSPL (CTD small phosphatase like)
- DDI2 (DDI proteasomal shuttling factor 2)
- F13A1 (coagulation factor XIII A chain)
- G3BP2 (G3BP stress granule assembly factor 2)
- GLCE (glucuronic acid epimerase)
- GNB1 (G protein subunit beta 1)
- HIVEP1 (HIVEP zinc finger 1)
- HMCN1 (hemicentin 1)
- HMGXB4 (HMG-box containing 4)
- ICMT (isoprenylcysteine carboxyl methyltransferase)
- IPO11 (importin 11)
- KDSR-DT (KDSR divergent transcript)
- KIF3B (kinesin family member 3B)
- LGR4 (leucine rich repeat containing G protein-coupled receptor 4)
- LONP2 (lon peptidase 2, peroxisomal)
- MFAP3 (microfibril associated protein 3)
- MSH3 (mutS homolog 3)
- MYO10 (myosin X)
- PKDREJ (polycystin family receptor for egg jelly)
- RPRD2 (regulation of nuclear pre-mRNA domain containing 2)
- RPS6KA2 (ribosomal protein S6 kinase A2)
- SEC24A (SEC24 homolog A, COPII component)
- SMCR8 (SMCR8-C9orf72 complex subunit)
- TET2 (tet methylcytosine dioxygenase 2)
- TXNDC16 (thioredoxin domain containing 16)
- UBL3 (ubiquitin like 3)
- UEVLD (UEV and lactate/malate dehyrogenase domains)

Set: PMC11373733-ABR-13-34_Suppl1.pdf-358-KLF9-DT_KLF9
Study: PMC11373733
